Organism: Mus musculus
Source: Alliance of Genome Resources curated wild-type expression
Aspect: anatomical structure

Genes expressed here (5):
- Leat1 (lncRNA Efnb2 associated transcript 1): (TS24, RNA in situ) PMID:41398470
- Efnb2 (ephrin B2): (TS22, RNA in situ) PMID:41398470
- Dbndd2 (dysbindin domain containing 2): (TS20, RNA in situ)
- Ar (androgen receptor): (TS23, immunohistochemistry) PMID:16945680; (TS25, immunohistochemistry) PMID:16945680; 2 more
- Foxa1 (forkhead box A1): (TS24, immunohistochemistry) PMID:34074765

Structure: genital tubercle skin of male
Identifier: EMAPA:29170
Parent terms: is a male reproductive system epithelium; is a genital tubercle surface epithelium; part of genital tubercle of male
